Structure: musculoskeletal system (part 1 of 3)
Species: Xenopus laevis
Database: Alliance of Genome Resources curated wild-type expression
Description: Anatomical system that provides locomotion and physical support to the organism.
Identifier: XAO:0000168
Parent terms: is a anatomical system

Genes expressed here (1043):
- pou2f1.S (POU class 2 homeobox 1 S homeolog): (NF stage 41, RNA in situ) PMID:7542467; (NF stage 35 and 36, RNA in situ) PMID:7542467
- vsx1.L: (NF stage 31, RNA in situ) PMID:19059393
- pcgf2.S: (NF stage 37 and 38, RNA in situ) PMID:20667918
- btbd6.L: (NF stage 28, RNA in situ) PMID:18855900; (NF stage 37 and 38, RNA in situ) PMID:18855900; 2 more
- dazap2.S: (NF stage 44, RNA in situ) PMID:19555680; (NF stage 32, RNA in situ) PMID:19555680
- rbfox2.S: (NF stage 27, RNA in situ) PMID:24801179
- mig30.L: (NF stage 31, RNA in situ) PMID:16894599; (NF stage 14 to 15, RNA in situ) PMID:16894599; 2 more
- dse.S: (NF stage 33 and 34, RNA in situ) PMID:29370293; (NF stage 23 to 40, RNA in situ) PMID:29370293
- hhex.L: (NF stage 32, RNA in situ) PMID:10704867
- fbl.L (fibrillarin L homeolog): (NF stage 32, RNA in situ) PMID:35041640; (NF stage 25, RNA in situ) PMID:35041640
- snai2.L: (NF stage 27, RNA in situ) PMID:20692252; (NF stage 22 to 24, RNA in situ) PMID:8305705; 4 more
- myf5.L: (NF stage 31, RNA in situ) PMID:12049769; (NF stage 31, RNA in situ) PMID:17320852; 42 more
- mafb.S: (NF stage 24, RNA in situ) PMID:11231068; (NF stage 33 and 34, RNA in situ) PMID:11231068; 3 more
- dact4.L: (NF stage 24, RNA in situ) PMID:28348214
- tbx18.L (T-box 18 L homeolog): (NF stage 37 and 38, RNA in situ) PMID:26811386; (NF stage 40, RNA in situ) PMID:26811386; 1 more
- phf20l1.L: (NF stage 28, RNA in situ) PMID:18472403
- eya2.L: (NF stage 20, RNA in situ) PMID:21089078; (NF stage 28, RNA in situ) PMID:21089078
- fgfr1.S: (NF stage 54 to 57, RNA in situ) PMID:9824558; (NF stage 29 and 30, RNA in situ) PMID:11836786; 1 more
- spire1.L: (NF stage 32, RNA in situ) PMID:28096217
- tcf15.L: (NF stage 26, RNA in situ) PMID:15376281; (NF stage 20 to 33/34, RNA in situ) PMID:31128088; 8 more
- dnmt1.L: (NF stage 35 and 36, RNA in situ) PMID:10673503
- ptprs.S: (NF stage 25, RNA in situ) PMID:10727868; (NF stage 28, RNA in situ) PMID:10727868
- hck.L: (NF stage 28, RNA in situ) PMID:19123139; (NF stage 28 to 31, RNA in situ) PMID:19123139
- prdm4.L: (NF stage 31, RNA in situ) PMID:25690332
- gnao1.L: (NF stage 66, RNA in situ) PMID:15048691
- frg1.L: (NF stage 37 and 38, RNA in situ) PMID:19097195
- tsc1.L: (NF stage 37 and 38, RNA in situ) PMID:24733901
- enpp4.L: (NF stage 37 and 38, RNA in situ) PMID:19598106; (NF stage 41, RNA in situ) PMID:19598106; 1 more
- foxk2.L (forkhead box K2 L homeolog): (NF stage 8 to 35/36, RNA in situ) PMID:15656969; (NF stage 5 (16-cell) to 35/36, RNA in situ) PMID:14986136
- kazald1.S: (NF stage 24 to 29/30, RNA in situ) PMID:16894599; (NF stage 40, RNA in situ) PMID:16894599; 1 more
- cldn6.2.L: (NF stage 13 to 44, RNA in situ) PMID:14516656
- foxc2.L: (NF stage 8 to 35/36, RNA in situ) PMID:15656969; (NF stage 29 and 30 to 31, RNA in situ) PMID:19660447; 4 more
- ttyh3.S: (NF stage 19 to 20, RNA in situ) PMID:25541457; (NF stage 22 to 23, RNA in situ) PMID:25541457; 1 more
- tmod4.L: (NF stage 15, RNA in situ) PMID:25431137; (NF stage 29 and 30, RNA in situ) PMID:25431137
- ckm.L: (NF stage 29 and 30, RNA in situ) PMID:19598125; (NF stage 41, RNA in situ) PMID:19598125; 4 more
- pheta2.L: (NF stage 28, RNA in situ) PMID:19681139
- smad4.L: (NF stage 26 to 32, RNA in situ) PMID:28634230
- idh2.L: (NF stage 29 and 30, RNA in situ) PMID:17651506
- gja1.L: (NF stage 52 to 56, RNA in situ) PMID:11578879; (NF stage 37 and 38, RNA in situ) PMID:11578879; 1 more
- myl11.S: (NF stage 13 to 45, RNA in situ) PMID:15763213
- popdc1.L: (NF stage 33 and 34, RNA in situ) PMID:12049775; (NF stage 29 and 30, RNA in situ) PMID:12049775; 1 more
- zfp36.L: (NF stage 24, RNA in situ) PMID:23342169
- dlx5.L: (NF stage 33 and 34, RNA in situ) PMID:25446275; (NF stage 33 and 34, RNA in situ) PMID:8100768; 6 more
- atp5f1a.L: (NF stage 55, RNA in situ) PMID:16458881
- sds.S: (NF stage 11.5 to 35/36, RNA in situ) PMID:15465491
- hes5.3.L: (NF stage 18, RNA in situ) PMID:22954963
- gdnf.L: (NF stage 33 and 34, RNA in situ) PMID:17049928; (NF stage 26, RNA in situ) PMID:17049928; 3 more
- sufu.L: (NF stage 26, RNA in situ) PMID:21839734; (NF stage 32, RNA in situ) PMID:21839734
- rbm4b.L: (NF stage 28, RNA in situ) PMID:18521943
- trib2.S (tribbles pseudokinase 2 S homeolog): (NF stage 22, RNA in situ) PMID:15328008; (NF stage 26, RNA in situ) PMID:15328008
- tp63.L: (NF stage 35 and 36, RNA in situ) PMID:11287210
- tbx15.L: (NF stage 28, RNA in situ) PMID:27576864; (NF stage 24, RNA in situ) PMID:27576864
- fry.L: (NF stage 15, RNA in situ) PMID:30375416
- prdm10.S: (NF stage 31, RNA in situ) PMID:25690332
- ep400.L: (NF stage 29 and 30, RNA in situ) PMID:14729263; (NF stage 28 to 35/36, RNA in situ) PMID:14729263
- tnc.L: (NF stage 32, RNA in situ) PMID:19389348; (NF stage 29 and 30, RNA in situ) PMID:1282859; 1 more
- myo1d.L: (NF stage 12 to 29/30, RNA in situ) PMID:19382939; (NF stage 22, RNA in situ) PMID:19382939; 2 more
- sh3bgr.L: (NF stage 35 and 36, RNA in situ) PMID:26116879; (NF stage 29 and 30, RNA in situ) PMID:26116879; 3 more
- crip1.S: (NF stage 37 and 38, RNA in situ) PMID:26154325
- sox10.L: (NF stage 25, RNA in situ) PMID:16943273; (NF stage 25, RNA in situ) PMID:25583070; 2 more
- sox5.L: (NF stage 18, RNA in situ) PMID:30071218
- mapk6.L: (NF stage 33 and 34, RNA in situ) PMID:29674317; (NF stage 25, RNA in situ) PMID:29674317; 2 more
- aurka.L: (NF stage 35 and 36 to 37/38, RNA in situ) PMID:24155242
- smo.L: (NF stage 23 to 25, RNA in situ) PMID:27320915; (NF stage 22, RNA in situ) PMID:22309705; 1 more
- col12a1.L (collagen, type XII, alpha 1 L homeolog): (NF stage 45, RNA in situ) PMID:19389348
- dlst.S: (NF stage 28, RNA in situ) PMID:15763213; (NF stage 40, RNA in situ) PMID:15763213
- hoxb5.S: (NF stage 29 and 30, RNA in situ) PMID:28791673
- insr.L: (NF stage 32, RNA in situ) PMID:10446274; (NF stage 37 and 38, RNA in situ) PMID:10446274
- prrx2.L (paired related homeobox 2 L homeolog): (NF stage 33 and 34, RNA in situ) PMID:25446275; (NF stage 37 and 38, RNA in situ) PMID:25446275
- mespb.L: (NF stage 20, RNA in situ) PMID:19247927; (NF stage 26, RNA in situ) PMID:18261720
- mlh1.S: (NF stage 40, RNA in situ) PMID:12454933
- shroom1.L: (NF stage 17, RNA in situ) PMID:19384856
- mmp20.L (matrix metallopeptidase 20 L homeolog): (NF stage 66, RNA in situ) PMID:17223283
- sox8.L: (NF stage 35 and 36, RNA in situ) PMID:16943273
- dpepe.L: (NF stage 62, RNA in situ) PMID:16458881
- emx1.S (empty spiracles homeobox 1, S homeolog): (NF stage 29 and 30, RNA in situ) PMID:12403713
- ebf3.L: (NF stage 33 and 34, RNA in situ) PMID:19736324; (NF stage 37 and 38, RNA in situ) PMID:21839736; 6 more
- hoxd13.S: (NF stage 29 and 30, RNA in situ) PMID:12557213
- myh11.S: (NF stage 42, RNA in situ) PMID:21531708; (NF stage 42, RNA in situ) PMID:18855898
- kidins220.L: (NF stage 22, RNA in situ) PMID:24307304; (NF stage 33 and 34, RNA in situ) PMID:24307304
- thrb.L (thyroid hormone receptor, beta L homeolog): (NF stage 61, RNA in situ) PMID:9806770; (NF stage 63, RNA in situ) PMID:9806769
- tcea3.S: (NF stage 18, RNA in situ) PMID:10900206; (NF stage 32, RNA in situ) PMID:10900206
- prps1.L: (NF stage 33 and 34, RNA in situ) PMID:19681139
- epha4.S: (NF stage 20, RNA in situ) PMID:8575301
- pax3.S: (NF stage 31 to 41, RNA in situ) PMID:11784034; (NF stage 25, RNA in situ) PMID:20116373; 25 more
- foxn4.S: (NF stage 33 and 34, RNA in situ) PMID:17110173; (NF stage 45, RNA in situ) PMID:17110173; 1 more
- st8sia1.L: (NF stage 35 and 36, RNA in situ) PMID:18095347; (NF stage 19, RNA in situ) PMID:18095347
- nr2f5.S: (NF stage 31, RNA in situ) PMID:8652410
- rpl5.S: (NF stage 27, RNA in situ) PMID:10906471
- lrp5.L: (NF stage 28, RNA in situ) PMID:12204281
- atp5if1.L: (NF stage 28, RNA in situ) PMID:12204251; (NF stage 37 and 38, RNA in situ) PMID:12204251
- msc.L: (NF stage 39 to 66, RNA in situ) PMID:26042028; (NF stage 33 and 34, RNA in situ) PMID:26042028
- acan.L: (NF stage 39, RNA in situ) PMID:22764049; (NF stage 41, RNA in situ) PMID:22764049
- ccn2.L: (NF stage 28, RNA in situ) PMID:15105373; (NF stage 32, RNA in situ) PMID:15105373; 2 more
- prdx2.L: (NF stage 33 and 34, RNA in situ) PMID:21920462; (NF stage 23 to 24, RNA in situ) PMID:21920462
- cyp26a1.L: (NF stage 37 and 38, RNA in situ) PMID:16875885; (NF stage 33 and 34, RNA in situ) PMID:11231062; 2 more
- dpysl3.S: (NF stage 24, RNA in situ) PMID:18627098
- cald1.L: (NF stage 26, RNA in situ) PMID:21795398
- tbx3.L: (NF stage 29 and 30, RNA in situ) PMID:17320852; (NF stage 40, RNA in situ) PMID:28432217; 1 more
- nrarp.S: (NF stage 16 to 66, RNA in situ) PMID:11485984; (NF stage 28, RNA in situ) PMID:11485984; 5 more
- nek2l.S: (NF stage 33 and 34, RNA in situ) PMID:21282601
- efnb1.L: (NF stage 26 to 27, RNA in situ) PMID:23475958; (NF stage 32 to 33/34, RNA in situ) PMID:10603345
- strap.L: (NF stage 29 and 30, RNA in situ) PMID:29781215
- znf367.L: (NF stage 40, RNA in situ) PMID:30087422
- ripply2.L: (NF stage 10 to 32, RNA in situ) PMID:16971787; (NF stage 25, RNA in situ) PMID:28432217; 2 more
- fxr1.S (FMR1 autosomal homolog 1 S homeolog): (NF stage 10 to 44, RNA in situ) PMID:15465491; (NF stage 28, RNA in situ) PMID:15763213; 1 more
- hspa9.L: (NF stage 24, RNA in situ) PMID:26335666; (NF stage 37 and 38, RNA in situ) PMID:26335666; 6 more
- tpm1.L: (NF stage 54, RNA in situ) PMID:12508220; (NF stage 22 to 23, RNA in situ) PMID:18230740; 9 more
- lox.L: (NF stage 25 to 29/30, RNA in situ) PMID:16316412
- ppp1r1a.L: (NF stage 22 to 39, RNA in situ) PMID:12915320
- sox5.S: (NF stage 35 and 36, RNA in situ) PMID:22764049; (NF stage 26 to 41, RNA in situ) PMID:11784034; 4 more
- pfkfb1.S: (NF stage 40, RNA in situ) PMID:23623824; (NF stage 26, RNA in situ) PMID:23623824
- foxi3.L: (NF stage 15 to 16, RNA in situ) PMID:8735935
- thbs4.S: (NF stage 13 to 29/30, RNA in situ) PMID:15763213; (NF stage 35 and 36 to 40, RNA in situ) PMID:9566958; 3 more
- tmod2.L (tropomodulin 2 L homeolog): (NF stage 28 to 32, RNA in situ) PMID:37891482
- smarcal1.L: (NF stage 28 to 35/36, RNA in situ) PMID:14729263
- rspo2.L: (NF stage 29 and 30, RNA in situ) PMID:15469841
- eif5b.L (eukaryotic translation initiation factor 5B L homeolog): (NF stage 33 and 34, RNA in situ) PMID:21069826; (NF stage 32, RNA in situ) PMID:21069826
- cdk5r1l.S: (NF stage 11 to 28, RNA in situ) PMID:9192869
- myh3.S: (juvenile frog stage, RNA in situ) PMID:7556927
- dctn1.L: (NF stage 29 and 30, RNA in situ) PMID:22507908
- wnt11b.L: (NF stage 29 and 30, RNA in situ) PMID:29101100; (NF stage 21, RNA in situ) PMID:25620705; 1 more
- lhx2.L: (NF stage 46, RNA in situ) PMID:26811386
- hltf.L: (NF stage 35 and 36, RNA in situ) PMID:14729263; (NF stage 28 to 35/36, RNA in situ) PMID:14729263
- elavl3.L: (NF stage 17, RNA in situ) PMID:10473128; (NF stage 20, RNA in situ) PMID:10473128; 1 more
- smad1.L: (NF stage 37 and 38, RNA in situ) PMID:18234181
- lmo2.L: (NF stage 26, RNA in situ) PMID:28584091
- rhob.S (ras homolog family member B S homeolog): (NF stage 26, RNA in situ) PMID:15298682; (NF stage 22, RNA in situ) PMID:17049930; 3 more
- tmem69.L: (NF stage 35 and 36, RNA in situ) PMID:21069826
- XB5802829.S: (NF stage 29 and 30, RNA in situ) PMID:7585965
- lpcat4.L: (NF stage 32, RNA in situ) PMID:22196400
- pacsin3.S: (NF stage 29 and 30, RNA in situ) PMID:15763213
- wnt7b.L: (NF stage 11 to 28, RNA in situ) PMID:9473337
- adprhl1.S: (NF stage 31 to 40, RNA in situ) PMID:27217161
- ripply2.S: (NF stage 29 and 30, RNA in situ) PMID:18035347; (NF stage 20, RNA in situ) PMID:19247927; 2 more
- pak1.S: (NF stage 35 and 36, RNA in situ) PMID:10794083
- bglap.S: (NF stage 65, RNA in situ) PMID:12036588
- kcnj8.L: (NF stage 26, RNA in situ) PMID:12454924
- klf8.L: (NF stage 32, RNA in situ) PMID:26198170
- fgf20.L (fibroblast growth factor 20 L homeolog): (NF stage 48 to 50, RNA in situ) PMID:18329638; (NF stage 52, RNA in situ) PMID:18329638
- ahr.L: (adult frog stage, RNA in situ) PMID:12893265
- phb1.L: (NF stage 28, RNA in situ) PMID:21062864
- prrx1.S: (NF stage 29 and 30, RNA in situ) PMID:9563915
- hmgn1.L: (NF stage 13 to 44, RNA in situ) PMID:14568106
- ebf2.S: (NF stage 28, RNA in situ) PMID:21839736; (NF stage 28, RNA in situ) PMID:21529371; 5 more
- rasl11b.L: (NF stage 10.5 to 29/30, RNA in situ) PMID:16278889
- cryaa.S: (NF stage 37 and 38, RNA in situ) PMID:21896182
- wnt11.L: (NF stage 28, RNA in situ) PMID:28432217
- fbxl14.S: (NF stage 29 and 30, RNA in situ) PMID:26327321
- rdh16.L (retinol dehydrogenase 16 gene 1 L homeolog): (NF stage 27 to 35/36, RNA in situ) PMID:22826267
- gpx3.L: (NF stage 31, RNA in situ) PMID:33322741
- anos1.S: (NF stage 22, RNA in situ) PMID:24360906
- ncor2.S: (NF stage 32, RNA in situ) PMID:16500640; (NF stage 26, RNA in situ) PMID:16500640
- slc27a3.L: (NF stage 29 and 30, RNA in situ) PMID:15614765
- myl7.L: (NF stage 39, RNA in situ) PMID:27217161; (NF stage 33 and 34, RNA in situ) PMID:27217161
- mecp2.S: (NF stage 25, RNA in situ) PMID:14536082
- ubtf.L (upstream binding transcription factor L homeolog): (NF stage 26, RNA in situ) PMID:35041640; (NF stage 25 to 26, RNA in situ) PMID:35041640
- mgp.L: (NF stage 66, RNA in situ) PMID:11550673
- tra2b.L: (NF stage 18, RNA in situ) PMID:25620705
- hhatl.L: (NF stage 28, RNA in situ) PMID:28432217
- elk4.S: (NF stage 35 and 36, RNA in situ) PMID:11731264
- tbx4.L (T-box 4 L homeolog): (NF stage 50 to 54, RNA in situ) PMID:10704879
- tbx20.L: (NF stage 33 and 34 to 35/36, RNA in situ) PMID:21490068; (NF stage 28, RNA in situ) PMID:15120626; 2 more
- tmem38a.L: (NF stage 22, RNA in situ) PMID:15614783; (NF stage 18 to 22, RNA in situ) PMID:15614783
- mef2a.L: (NF stage 32, RNA in situ) PMID:19389348; (NF stage 16 to 20, RNA in situ) PMID:19389348; 9 more
- pcdh18.L: (NF stage 33 and 34, RNA in situ) PMID:20692252
- cirbp.L: (NF stage 28, RNA in situ) PMID:18687117; (NF stage 32 to 35/36, RNA in situ) PMID:9602141
- xxylt1.S: (NF stage 24 to 33/34, RNA in situ) PMID:25403746
- tcf7.S (transcription factor 7 S homeolog): (NF stage 32, RNA in situ) PMID:12711535
- des.L: (NF stage 50, RNA in situ) PMID:26996101; (NF stage 33 and 34, RNA in situ) PMID:22434732; 8 more
- barx1.L (BARX homeobox 1 L homeolog): (NF stage 33 and 34, RNA in situ) PMID:25446275; (NF stage 45, RNA in situ) PMID:25446275; 1 more
- hoxb9.L: (NF stage 18, RNA in situ) PMID:24715458
- lmx1b.S: (NF stage 55, RNA in situ) PMID:11150239
- tpm2.L: (NF stage 28, RNA in situ) PMID:10235394; (NF stage 35 and 36, RNA in situ) PMID:10235394
- kcnip1.L: (NF stage 1 to 35/36, RNA in situ) PMID:25499267
- sox9.S (SRY-box 9 S homeolog): (NF stage 31, RNA in situ) PMID:17474117; (NF stage 53, RNA in situ) PMID:17075873; 39 more
- bmp15.L: (NF stage 28, RNA in situ) PMID:19553676
- anos1.L: (NF stage 27, RNA in situ) PMID:29277616; (NF stage 23, RNA in situ) PMID:29277616
- stoml2.L: (NF stage 26 to 32, RNA in situ) PMID:28634230
- fxr1.L: (NF stage 28, RNA in situ) PMID:20197067; (NF stage 25, RNA in situ) PMID:20197067; 1 more
- carns1.L: (NF stage 29 and 30 to 45, RNA in situ) PMID:15763213
- copz1.L: (NF stage 28, RNA in situ) PMID:19793890
- atp1b1.S: (NF stage 37 and 38, RNA in situ) PMID:17521625
- ncoa2.S: (NF stage 20, RNA in situ) PMID:10704837
- tob2.L: (NF stage 32, RNA in situ) PMID:28096217
- tubb2b.S: (NF stage 31, RNA in situ) PMID:8951057; (NF stage 17, RNA in situ) PMID:18571637
- homez.L: (NF stage 28, RNA in situ) PMID:22001922
- lhx8.L: (NF stage 28 to 35/36, RNA in situ) PMID:22405964
- akap13.L: (NF stage 29 and 30, RNA in situ) PMID:15763213
- add1.S: (NF stage 11.5 to 35/36, RNA in situ) PMID:15465491
- clock.L: (NF stage 28, RNA in situ) PMID:25238599; (NF stage 37 and 38, RNA in situ) PMID:25238599; 1 more
- mlc1.L: (NF stage 37 and 38, RNA in situ) PMID:16728474; (NF stage 35 and 36, RNA in situ) PMID:16651543; 3 more
- rapsn.S: (NF stage 66, RNA in situ) PMID:3077352
- trim7.S: (NF stage 32, RNA in situ) PMID:9524246
- nrn1.L: (NF stage 37 and 38 to 45, RNA in situ) PMID:11406826
- angptl4.L: (NF stage 29 and 30, RNA in situ) PMID:29017031
- des.S: (NF stage 33 and 34 to 41, RNA in situ) PMID:26042028
- myh2.L: (NF stage 37 and 38, RNA in situ) PMID:22434732; (NF stage 40, RNA in situ) PMID:22434732
- nfatc3.S: (NF stage 28, RNA in situ) PMID:16571629; (NF stage 26, RNA in situ) PMID:16571629
- tagln2.S: (NF stage 42, RNA in situ) PMID:21531708
- atp1a1.L: (NF stage 35 and 36, RNA in situ) PMID:8631513
- hes4.L: (NF stage 20 to 21, RNA in situ) PMID:17577580
- adam11.L: (NF stage 28, RNA in situ) PMID:9882486
- nap1l1.S: (NF stage 28, RNA in situ) PMID:14550533
- pa2g4.L: (NF stage 28, RNA in situ) PMID:21089078
- ferry3.L: (NF stage 29 and 30, RNA in situ) PMID:15763213; (NF stage 29 and 30, RNA in situ) PMID:19347954
- hebp2.L: (NF stage 29 and 30, RNA in situ) PMID:16172975
- sema6d.L: (NF stage 28 to 32, RNA in situ) PMID:18985750; (NF stage 31, RNA in situ) PMID:16281171
- dlx4.S: (NF stage 33 and 34, RNA in situ) PMID:25446275
- ckb.L (creatine kinase, brain L homeolog): (NF stage 41, RNA in situ) PMID:19598125; (NF stage 33 and 34, RNA in situ) PMID:19681139; 3 more
- wnt3a.S: (NF stage 18, RNA in situ) PMID:17065233
- p2ry4.L: (NF stage 14 to 25, RNA in situ) PMID:24360908
- rab5b.S: (NF stage 29 and 30, RNA in situ) PMID:15763213
- kdm2b.L: (NF stage 29 and 30, RNA in situ) PMID:26327321
- socs3.L: (NF stage 33 and 34, RNA in situ) PMID:25403746; (NF stage 24 to 33/34, RNA in situ) PMID:25403746; 1 more
- myh7b.L: (NF stage 20 to 37/38, RNA in situ) PMID:22422726
- lgals1.3.L: (NF stage 1 to 66, RNA in situ) PMID:1618791
- rps3.L: (NF stage 32, RNA in situ) PMID:9375795; (NF stage 35 and 36, RNA in situ) PMID:9375795; 4 more
- fbrsl1.L (fibrosin-like 1 L homeolog): (NF stage 27, RNA in situ) PMID:38501224; (NF stage 37 and 38, RNA in situ) PMID:38501224
- suz12.S: (NF stage 24, RNA in situ) PMID:19877271; (NF stage 21, RNA in situ) PMID:19877271; 3 more
- hcn4.S: (NF stage 29 and 30 to 39, RNA in situ) PMID:28702127; (NF stage 25 to 26, RNA in situ) PMID:28702127; 2 more
- foxf1.S: (NF stage 29 and 30, RNA in situ) PMID:15229177
- tpbg.S: (NF stage 24, RNA in situ) PMID:22100263; (NF stage 31, RNA in situ) PMID:22100263
- nrp1.L (neuropilin 1 L homeolog): (NF stage 24 to 33/34, RNA in situ) PMID:25403746
- foxd2.S: (NF stage 41, RNA in situ) PMID:11804794; (NF stage 29 and 30, RNA in situ) PMID:11804794; 3 more
- h2ax.S: (NF stage 33 and 34, RNA in situ) PMID:20639511
- s1pr2.S (sphingosine-1-phosphate receptor 2 S homeolog): (NF stage 40, RNA in situ) PMID:20712001; (NF stage 27, RNA in situ) PMID:20712001; 1 more
- ints13.L: (NF stage 22, RNA in situ) PMID:36229431; (NF stage 28, RNA in situ) PMID:36229431
- kmt5c.L: (NF stage 28, RNA in situ) PMID:23382689; (NF stage 24 to 25, RNA in situ) PMID:23382689; 1 more
- nrarp.L: (NF stage 14, RNA in situ) PMID:29518376
- plk4.L: (NF stage 1 to 35/36, RNA in situ) PMID:26150138
- slc9a1.S: (NF stage 29 and 30, RNA in situ) PMID:18492243
- MGC69466.L: (NF stage 25 to 32, RNA in situ) PMID:15895416; (NF stage 32, RNA in situ) PMID:15895416
- tspan3.S: (NF stage 25, RNA in situ) PMID:22940433
- dkk1.L: (NF stage 26, RNA in situ) PMID:17266950; (NF stage 26, RNA in situ) PMID:10495270
- phip.L: (NF stage 28 to 32, RNA in situ) PMID:37891482
- xnf7.L: (NF stage 26, RNA in situ) PMID:8541218; (NF stage 17, RNA in situ) PMID:8541218
- igf2bp3.L: (NF stage 32, RNA in situ) PMID:10525192; (NF stage 29 and 30 to 31, RNA in situ) PMID:10525193; 3 more
- rac1.L: (NF stage 25, RNA in situ) PMID:12049773; (NF stage 33 and 34, RNA in situ) PMID:12049773
- casp9.S: (NF stage 26 to 32, RNA in situ) PMID:28634230
- hmmr.L: (NF stage 20, RNA in situ) PMID:20044037
- foxg1.L: (NF stage 33 and 34, RNA in situ) PMID:18956331; (NF stage 21, RNA in situ) PMID:12930779; 1 more
- zeb2.L: (NF stage 18, RNA in situ) PMID:18182442
- sox12.S: (NF stage 28, RNA in situ) PMID:25286121; (NF stage 26 to 28, RNA in situ) PMID:25286121
- pfkfb1.L: (NF stage 14, RNA in situ) PMID:29038306; (NF stage 18, RNA in situ) PMID:29038306
- bmpr1a.L: (NF stage 24 to 26, RNA in situ) PMID:28584091
- ptbp3.S: (NF stage 24, RNA in situ) PMID:23124965; (NF stage 33 and 34, RNA in situ) PMID:23124965
- scnn1d.L: (adult frog stage, RNA in situ) PMID:12764146
- pcdh8.L: (NF stage 17, RNA in situ) PMID:9806917; (NF stage 27, RNA in situ) PMID:16741873; 6 more
- aldoc.L: (NF stage 35 and 36, RNA in situ) PMID:11287212; (NF stage 62, RNA in situ) PMID:16458881; 1 more
- foxf1.L: (NF stage 29 and 30, RNA in situ) PMID:10525191; (NF stage 33 and 34 to 35/36, RNA in situ) PMID:22791896; 6 more
- myl3.L: (NF stage 39, RNA in situ) PMID:27217161
- trio.L: (NF stage 37 and 38, RNA in situ) PMID:30844509; (NF stage 23, RNA in situ) PMID:30844509; 2 more
- tnni2.S (troponin I2, fast skeletal type S homeolog): (NF stage 29 and 30, RNA in situ) PMID:12049779; (NF stage 35 and 36, RNA in situ) PMID:12049779
- jag1.L: (NF stage 28, RNA in situ) PMID:12454931
- kcnab2.L: (NF stage 24, RNA in situ) PMID:10594054
- kcnj2.L (potassium inwardly rectifying channel subfamily J member 2 L homeolog): (NF stage 27, RNA in situ) PMID:26864374
- nasp.S: (NF stage 29 and 30, RNA in situ) PMID:15614765
- adprh.L: (NF stage 33 and 34, RNA in situ) PMID:32726316
- idh2.S: (NF stage 29 and 30, RNA in situ) PMID:17651506
- wnt4.L: (NF stage 35 and 36, RNA in situ) PMID:9891877; (NF stage 32, RNA in situ) PMID:12142017; 1 more
- set.S: (NF stage 20, RNA in situ) PMID:16426602; (NF stage 17, RNA in situ) PMID:16426602; 2 more
- rhoc.L: (NF stage 29 and 30, RNA in situ) PMID:15763213
- ptpra.S: (NF stage 32, RNA in situ) PMID:9671944; (NF stage 27 to 32, RNA in situ) PMID:9671944
- reep4.S: (NF stage 29 and 30, RNA in situ) PMID:19123125
- cbx4.S: (NF stage 28, RNA in situ) PMID:8555110
- gsc.S: (NF stage 33 and 34 to 37/38, RNA in situ) PMID:25446275; (NF stage 37 and 38, RNA in situ) PMID:25446275
- cd44.L: (NF stage 37 and 38, RNA in situ) PMID:16421194; (NF stage 32, RNA in situ) PMID:16421194; 2 more
- rarb.L: (NF stage 25, RNA in situ) PMID:28432217; (NF stage 29 and 30, RNA in situ) PMID:28432217; 1 more
- pdlim7.S: (NF stage 56, RNA in situ) PMID:17234173; (NF stage 55, RNA in situ) PMID:17234173; 1 more
- runx2.L: (NF stage 35 and 36, RNA in situ) PMID:17474117; (NF stage 39, RNA in situ) PMID:17474117; 5 more
- nkx3-2.L: (NF stage 37 and 38, RNA in situ) PMID:29942645
- hif1a.L: (NF stage 33 and 34, RNA in situ) PMID:18303027; (NF stage 35 and 36, RNA in situ) PMID:15162502; 3 more
- adam19.S: (NF stage 22 to 44, RNA in situ) PMID:19027850
- klhl25.L: (NF stage 24 to 32, RNA in situ) PMID:12972004
- hoxc6.S: (NF stage 32, RNA in situ) PMID:20209433; (NF stage 26, RNA in situ) PMID:15031117
- mapk8.L: (NF stage 29 and 30, RNA in situ) PMID:15708567
- npr2.L: (NF stage 28, RNA in situ) PMID:37162198
- tcp1.S: (NF stage 35 and 36, RNA in situ) PMID:8901050; (NF stage 28, RNA in situ) PMID:8901050; 2 more
- ctdnep1.L: (NF stage 33 and 34, RNA in situ) PMID:12083771; (NF stage 28, RNA in situ) PMID:12083771
- cops2.L: (NF stage 29 and 30, RNA in situ) PMID:18472403
- mef2d.S: (NF stage 29 and 30 to 31, RNA in situ) PMID:19660447; (NF stage 37 and 38 to 40, RNA in situ) PMID:19389348; 7 more
- tpmt.L (thiopurine S-methyltransferase L homeolog): (NF stage 32, RNA in situ) PMID:12112470
- dkk2.L: (NF stage 40, RNA in situ) PMID:11137016
- mmp14.L: (NF stage 26, RNA in situ) PMID:15305302
- rap1a.L: (NF stage 28, RNA in situ) PMID:29290587
- shisa2.L: (NF stage 27, RNA in situ) PMID:16741873; (NF stage 20 to 24, RNA in situ) PMID:16741873; 8 more
- lrpap1.L: (NF stage 31, RNA in situ) PMID:29877571; (NF stage 35 and 36, RNA in situ) PMID:29877571
- six1.L: (NF stage 29 and 30 to 33/34, RNA in situ) PMID:11335132; (NF stage 35 and 36, RNA in situ) PMID:11231090; 13 more
- mtss1.2.L: (NF stage 35 and 36, RNA in situ) PMID:21471152; (NF stage 28 to 35/36, RNA in situ) PMID:21471152; 2 more
- zbtb42.L: (NF stage 22 to 23, RNA in situ) PMID:18007592
- flvcr2.L: (NF stage 22 to 23, RNA in situ) PMID:18007592
- thbs1.L: (NF stage 29 and 30 to 32, RNA in situ) PMID:9566958; (NF stage 33 and 34, RNA in situ) PMID:9566958; 2 more
- lmnb3.L (lamin B3 L homeolog): (NF stage 33 and 34, RNA in situ) PMID:29158442
- myf6.L: (NF stage 33 and 34 to 35/36, RNA in situ) PMID:26042028; (NF stage 29 and 30 to 46, RNA in situ) PMID:22434732; 17 more
- ppp2r3a.S: (NF stage 28, RNA in situ) PMID:15687260
- fermt1.S: (NF stage 28, RNA in situ) PMID:21761481
- tnfaip1.L: (NF stage 32, RNA in situ) PMID:24155242
- pax7.L: (NF stage 46, RNA in situ) PMID:16687446; (NF stage 25, RNA in situ) PMID:20116373; 7 more
- nfib.L: (NF stage 20, RNA in situ) PMID:30071218
- acta1.S: (NF stage 55, RNA in situ) PMID:17234173; (NF stage 26, RNA in situ) PMID:15772131; 5 more
- hes5.6.L: (NF stage 20 to 24, RNA in situ) PMID:12558606; (NF stage 20, RNA in situ) PMID:15548579; 6 more
- nog.L: (NF stage 40, RNA in situ) PMID:1339313; (NF stage 53 to 54, RNA in situ) PMID:16938438
- net1.L: (NF stage 24, RNA in situ) PMID:15008826; (NF stage 18, RNA in situ) PMID:15008826
- mmp13l.S: (NF stage 61, RNA in situ) PMID:9806770
- ppia.L: (NF stage 26 to 39, RNA in situ) PMID:15533818; (NF stage 15 to 39, RNA in situ) PMID:15533818
- fgfr3.L: (NF stage 27, RNA in situ) PMID:20044036
- spry2.S: (NF stage 37 and 38, RNA in situ) PMID:22185339; (NF stage 29 and 30, RNA in situ) PMID:22185339; 1 more
- sfrp2.S: (NF stage 20, RNA in situ) PMID:10960783
- prdx1.S: (NF stage 23 to 24, RNA in situ) PMID:21920462
- smad3.L: (NF stage 32, RNA in situ) PMID:21515365; (NF stage 27 to 40, RNA in situ) PMID:11404094
- actn4.L: (NF stage 29 and 30 to 31, RNA in situ) PMID:32607799
- six2.L: (NF stage 29 and 30, RNA in situ) PMID:11231090; (NF stage 39, RNA in situ) PMID:11231090
- gpc4.L: (NF stage 14, RNA in situ) PMID:12930779; (NF stage 25 to 26, RNA in situ) PMID:12668627
- pax3.L: (NF stage 29 and 30, RNA in situ) PMID:32607799; (NF stage 39 to 40, RNA in situ) PMID:25796573; 2 more
- pfdn6.S: (NF stage 33 and 34 to 35/36, RNA in situ) PMID:26009237
- pcdh1.L: (NF stage 28, RNA in situ) PMID:11944936
- dab2.L: (NF stage 33 and 34, RNA in situ) PMID:19383939; (NF stage 25 to 29/30, RNA in situ) PMID:32607799; 3 more
- rbm38.L: (NF stage 13, RNA in situ) PMID:22261149
- per2.L: (NF stage 35 and 36, RNA in situ) PMID:18716681
- hoxa9.S: (NF stage 55, RNA in situ) PMID:11472855; (NF stage 20 to 39, RNA in situ) PMID:11472855
- gli3.L (GLI family zinc finger 3 L homeolog): (NF stage 41, RNA in situ) PMID:12620982; (NF stage 29 and 30 to 32, RNA in situ) PMID:27320915; 2 more
- ank1.S: (NF stage 29 and 30 to 31, RNA in situ) PMID:30157169; (NF stage 24 to 26, RNA in situ) PMID:30157169; 1 more
- ddx39a.S: (NF stage 28, RNA in situ) PMID:19900578
- en1.L: (NF stage 33 and 34, RNA in situ) PMID:15201218
- opa1.L: (NF stage 29 and 30, RNA in situ) PMID:28663132
- cbfa2t3.L: (NF stage 26 to 27, RNA in situ) PMID:23637333
- ric8a.S: (NF stage 28 to 32, RNA in situ) PMID:21726669
- 1a11.L: (NF stage 22, RNA in situ) PMID:15614783
- neurod1.L (neuronal differentiation 1 L homeolog): (NF stage 17, RNA in situ) PMID:18571637
- hes7.2.L: (NF stage 29 and 30, RNA in situ) PMID:9831640; (NF stage 20, RNA in situ) PMID:16644189; 5 more
- nr3c1.L: (NF stage 32, RNA in situ) PMID:8135817
- rnmt.L: (NF stage 29 and 30, RNA in situ) PMID:27002806; (NF stage 35 and 36, RNA in situ) PMID:27002806
- col2a1.L: (NF stage 39 to 41, RNA in situ) PMID:17474117; (NF stage 28, RNA in situ) PMID:26010523; 15 more
- appl1.L: (NF stage 32, RNA in situ) PMID:20568240
- fbn3.L: (NF stage 32, RNA in situ) PMID:16607639; (NF stage 22, RNA in situ) PMID:16607639; 3 more
- aifm2.S: (NF stage 33 and 34 to 37/38, RNA in situ) PMID:15254896; (NF stage 24, RNA in situ) PMID:15254896; 1 more
- hnrnpc.L: (NF stage 32, RNA in situ) PMID:18521943
- fzd2.S: (NF stage 25, RNA in situ) PMID:10495293; (NF stage 25, RNA in situ) PMID:22028899; 5 more
- ccnb1.S: (NF stage 20, RNA in situ) PMID:12711547; (NF stage 24, RNA in situ) PMID:12711547; 1 more
- tp53.L: (NF stage 29 and 30, RNA in situ) PMID:9368757; (NF stage 26 to 32, RNA in situ) PMID:28634230
- vim.L: (NF stage 33 and 34, RNA in situ) PMID:19097195
- cdh15.S (cadherin 15 S homeolog): (NF stage 14 to 15, RNA in situ) PMID:21839736; (NF stage 35 and 36 to 37/38, RNA in situ) PMID:21839736; 1 more
- sema3f.L: (NF stage 28, RNA in situ) PMID:31813957
- tacc1.L: (NF stage 33 and 34, RNA in situ) PMID:27559128; (NF stage 23, RNA in situ) PMID:27559128
- gdf5.L: (NF stage 41 to 45, RNA in situ) PMID:25446275; (NF stage 53 to 54, RNA in situ) PMID:15977182; 3 more
- flot1.L: (NF stage 39 to 40, RNA in situ) PMID:15517583; (NF stage 21 to 22, RNA in situ) PMID:15517583; 3 more
- vdac1.S: (NF stage 10 to 44, RNA in situ) PMID:15465491
- pfdn6.L: (NF stage 22 to 23, RNA in situ) PMID:26009237; (NF stage 33 and 34, RNA in situ) PMID:26009237
- rbp4l.L: (NF stage 31 to 35/36, RNA in situ) PMID:22826267; (NF stage 27, RNA in situ) PMID:22826267
- ube2d4.L: (NF stage 28, RNA in situ) PMID:18021256; (NF stage 35 and 36, RNA in situ) PMID:18021256
- olfml3.L: (NF stage 18, RNA in situ) PMID:18775317
- mbd3.S: (NF stage 33 and 34, RNA in situ) PMID:15063177
- six2.S: (NF stage 39, RNA in situ) PMID:11231090; (NF stage 35 and 36, RNA in situ) PMID:11231090; 1 more
- dyrk1a.2.L: (NF stage 26 to 32, RNA in situ) PMID:28634230
- dag1.L (dystroglycan 1 L homeolog): (NF stage 21, RNA in situ) PMID:19086027; (NF stage 23, RNA in situ) PMID:19086027; 4 more
- lrig3.S: (NF stage 28, RNA in situ) PMID:18287203; (NF stage 24 to 32, RNA in situ) PMID:18287203; 1 more
